Organism: Homo sapiens
Source: Enrichr library HuBMAP ASCTplusB augmented 2022
Set type: marker genes of a cell type
Resource: https://hubmapconsortium.github.io/ccf-asct-reporter/

Genes (103):
ABHD15, ACO1, ADPGK, ALG1, ANO6, ARHGAP17, ASCC2, BCL7C, CNOT9, COPB2, CREB3L2, CSTF1, CTNS, CXorf38, CYREN, DNM2, EIF2D, ERAP1, ERGIC1, ERLIN1, ERLIN2, ETF1, FAH, FAM114A1, FUCA2,
G3BP1, GALNS, GALNT10, GALNT2, GATAD2A, GNAI3, GNS, H6PD, HDAC1, HEXA, HM13, IGF2R, IKBKB, ITGB1, LACTB, LEPROT, LHFPL2, LIMS1, LINC01411, LOC105373454, LRP10, MAGT1, MAPRE1, MGAT1, MSN,
MTHFD1, NECAP2, NFKB1, NPLOC4, NUMB, NUP88, PAFAH2, PARP4, PCYT1A, PDLIM5, PLOD1, PLOD3, POFUT1, POGLUT3, PPM1F, RAB8A, RAP1B, RBMS2, RIPK1, RNF114, RRBP1, RSU1, RUFY1, SEC11A, SGPL1,
SIL1, SLC30A5, SLC31A1, SLC35F6, SNAP23, SNX1, SNX5, SOAT1, SPPL2A, SSR2, SSR3, STAT3, STT3A, TBC1D2B, TBL2, TLN1, TMOD3, TNFRSF1A, TOR3A, TRIOBP, TWSG1, UFD1, VASP, VMP1, VPS26C,
WDR1, WDR55, ZNFX1

Set: Inh L3-6 VIP UG0898H09 - Brain
